Organism: Mus musculus
Source: Mouse Genome Informatics, Mammalian Phenotype annotations of single-gene genotypes

Genes whose perturbation gives this phenotype (3):
- Apaf1 (apoptotic peptidase activating factor 1): Apaf1<Gt(IRESBetageo)XIX18Pgr>/Apaf1<Gt(IRESBetageo)XIX18Pgr> PMID:9753320
- Ccn2 (cellular communication network factor 2): Ccn2<tm1Kml>/Ccn2<tm1Kml> PMID:12736220
- Hyal2 (hyaluronoglucosaminidase 2): Hyal2<tm1.1Bfla>/Hyal2<tm1.1Bfla> PMID:28081210

Phenotype: absent ethmoid bone
missing the single midline facial bone that separates the nasal cavity from the brain, located at the roof of the nose between the two orbits; it is cubical in shape, relatively lightweight because of its spongy construction, and contributes to the anterior cranial fossa
Identifier: MP:0000101
Synonyms: absent ethmoidal bone
Parent terms: is a abnormal ethmoid bone morphology; is a decreased facial bone number
